Organism: Homo sapiens
Source: miEAA, GO Annotations indirect mature

microRNAs (13):
hsa-miR-124-3p, hsa-miR-193b-3p, hsa-miR-218-5p, hsa-miR-3136-5p, hsa-miR-3147, hsa-miR-339-5p, hsa-miR-4425, hsa-miR-4439, hsa-miR-4635, hsa-miR-516a-3p, hsa-miR-5585-3p, hsa-miR-605-5p, hsa-miR-943

microRNA set: esophagus smooth muscle contraction (GO:0014846)
